Organism: Homo sapiens
Source: miEAA, miRPathDB Reactome mature

microRNAs (31):
- hsa-miR-125b-5p
- hsa-miR-760
- hsa-miR-146a-3p
- hsa-miR-4483
- hsa-miR-1304-5p
- hsa-miR-16-5p
- hsa-miR-212-3p
- hsa-miR-185-5p
- hsa-miR-92a-1-5p
- hsa-miR-6839-3p
- hsa-miR-18a-3p
- hsa-miR-3940-5p
- hsa-miR-4507
- hsa-miR-1293
- hsa-miR-5572
- hsa-miR-154-5p
- hsa-miR-4766-5p
- hsa-miR-5693
- hsa-miR-4260
- hsa-miR-652-3p
- hsa-miR-34a-5p
- hsa-miR-1276
- hsa-miR-8057
- hsa-miR-26a-5p
- hsa-miR-1296-3p
- hsa-miR-23b-3p
- hsa-miR-4724-5p
- hsa-miR-6847-5p
- hsa-miR-6822-3p
- hsa-let-7a-5p
- hsa-miR-15a-5p

microRNA set: Formation of Senescence-Associated Heterochromatin Foci (SAHF)
